Organism: Homo sapiens
Source: Enrichr library Jensen DISEASES
Set type: genes associated with a disease
Resource: http://diseases.jensenlab.org/

Genes (25):
TGFB1 IL10 CD4 IL13 SELE ICAM1 DDX41 TNF VCAM1 CD19 CD79A VEGFA HLA-DQB1 IL1B CDSN CRP HLA-DQB2 TNFRSF25 PRTN3 IL2 CCL2 IFNG TNFRSF10B IL6 IL17A

Gene list: Collagen disease
